TFAP2C
Homo sapiens, miEAA, miRTarBase mature

microRNAs (23):
- hsa-miR-10a-5p
- hsa-miR-10b-5p
- hsa-miR-1283
- hsa-miR-190a-3p
- hsa-miR-214-3p
- hsa-miR-29c-3p
- hsa-miR-3619-5p
- hsa-miR-374c-5p
- hsa-miR-4291
- hsa-miR-4690-5p
- hsa-miR-5011-5p
- hsa-miR-504-5p
- hsa-miR-548aa
- hsa-miR-548ap-3p
- hsa-miR-548as-3p
- hsa-miR-548at-3p
- hsa-miR-548ay-3p
- hsa-miR-548t-3p
- hsa-miR-5571-5p
- hsa-miR-655-3p
- hsa-miR-6882-5p
- hsa-miR-761
- hsa-miR-922
